Set: MED31
Species: Homo sapiens
Database: Harmonizome dataset Pathway Commons Protein-Protein Interactions
Description: mediator complex subunit 31.  (NCBI Entrez Gene Database, 51003)
Link: http://www.ncbi.nlm.nih.gov/gene/51003
Set type: interacting protein
Association: protein-protein associations from low-throughput or high-throughput protein-protein interaction data
Measurement: association by data aggregation

Genes (214):
ACIN1, AFF1, AFF4, AGR2, AHCTF1, AIFM1, ANAPC1, ANAPC2, ANAPC5, ANXA7, APOD, ASCC2, AZGP1, BAG2, CACNB4, CBX4, CCAR1, CCNC, CCNT1, CCNT2, CCT3, CCT4, CCT7, CDC23, CDK11B,
CDK19, CDK8, CDK9, CDKN1A, CHD9, CLU, CMSS1, CPE, DAZAP2, DCD, DDB1, DDX20, DDX21, DDX31, DDX39B, DDX3X, DDX50, DDX52, DICER1, DIMT1, DLEU1, DNAJA1, DNALI1, DNM1, DNM2,
EAF1, EAF2, EEF1A1, EEF1G, EGR2, EIF4A1, ELL, ELL2, EPN1, ERC1, ERH, EXOC4, FBL, FBXW7, GADD45G, GCN1, GPN3, GSTM4, HAUS7, HCFC1, HDAC6, HERC2, HMOX2, HNRNPF, HNRNPM,
HNRNPUL1, HSPA1L, HSPA9, HSPB1, HSPB3, HSPD1, HTT, IPO4, KANSL3, KPNA2, KPNA4, LAMA4, LMNA, LUC7L3, LYPLA2, MAFG, MED1, MED10, MED11, MED12, MED13, MED13L, MED14, MED15, MED16,
MED17, MED18, MED19, MED20, MED21, MED22, MED23, MED24, MED25, MED26, MED27, MED28, MED29, MED30, MED4, MED6, MED7, MED8, MED9, MOB4, MSH6, MYBBP1A, NFATC2, NOC4L, NOL8,
NOLC1, NONO, NOP56, NOP58, NPM1, NR4A1, NUMA1, ORAI2, P3H1, P4HB, PABPC4, PAFAH1B3, PFDN1, PIP, PMF1, PNN, POLR2A, POLR2B, POLR2C, POLR2D, POLR2E, POLR2F, POLR2G, POLR2H, POLR2I,
POLR2J, POLR2K, POLR2L, PPIG, PQBP1, PRMT1, PRP4K, PRPF19, PSMD11, PTBP1, QKI, RAB25, RANGAP1, RBM23, RBM39, RECQL5, RFC5, RNPS1, RPA2, RPAP2, RSL1D1, RUVBL1, SAT1, SELENBP1, SERPINB9,
SIRAL1, SMC4, SMN2, SMPD3, SNRPD1, SRSF3, SUPT5H, TADA2A, TAF1, TAF10, TAF15, TAF2, TAF4, TAF4B, TAF5, TAF6, TAF7, TARDBP, TCOF1, TGIF1, TINAGL1, TK1, TLE5, TMLHE, TMPO,
TRMT112, TTN, U2SURP, UBB, UBC, UBE2B, UBR5, UBTF, WDCP, ZBTB45, ZBTB9, ZCCHC10, ZNF281, ZSCAN1
